# gap junction hemi-channel activity

Organism: Homo sapiens
Source: Gene Ontology annotations
Aspect: molecular function
Evidence codes: IDA direct assay; IMP mutant phenotype; ISS sequence or structural similarity

A wide pore channel activity that enables the transport of a solute across a membrane via a gap junction hemi-channel. Two gap junction hemi-channels coupled together form a complete gap junction.

Genes annotated directly (4):
- GJA1 (gap junction protein alpha 1): enables, IMP PMID:29366904
- GJA3 (gap junction protein alpha 3): enables, IDA PMID:30044662
- GJA5 (gap junction protein alpha 5): enables, IDA PMID:23348765
- PANX3 (pannexin 3): enables, ISS

Shown not to apply (3):
- PANX1 (pannexin 1): enables, ISS
- PANX3 : enables, ISS
- PANX2 (pannexin 2): enables, ISS

Identifier: GO:0055077
Synonyms: connexon channel activity
Parent terms: is a wide pore channel activity; part of gap junction channel activity
